Cell type: Plasma cell, Endometrium
Species: Homo sapiens
Database: CellMarker 2.0
Cell Ontology: CL:0000786
Papers: The impact of chronic endometritis on endometrial fibrosis and reproductive prognosis in patients with moderate and severe intrauterine adhesions: a prospective cohort study. Fertility and sterility 2019 (PMID 30922643)
Tissue: Endometrium
Condition: normal

Marker genes (1):
- SDC1 (syndecan 1): reported as CD138; experiment (PMID 30922643)
